monoatomic anion transmembrane transporter activity
Arabidopsis thaliana, Gene Ontology annotations

Enables the transfer of a negatively charged ion from one side of a membrane to the other.

Identifier: GO:0008509
Synonyms: anion transporter activity
Parent terms: is a monoatomic ion transmembrane transporter activity
Child terms with annotated genes: monoatomic anion channel activity (23); chloride transmembrane transporter activity (12); monoatomic anion:monoatomic cation symporter activity (1); fluoride transmembrane transporter activity (1)
Aspect: molecular function
Evidence codes: IDA direct assay

Genes annotated directly (2):
- ALMT12 (aluminum-activated, malate transporter 12): enables, IDA PMID:20154005
- OZS1 (C4-dicarboxylate transporter/malic acid transport protein): enables, IDA; IDA PMID:18305484

Further genes annotated to more specific terms (28):
AT1G25480, AT3G27930, CCC1, VDAC4, AT5G33280, AT5G37610, SLAH2, AT3G45700, CLC-D, CLC-A, CLC-B, SLAH4, AT2G41705, VDAC5, AT3G61320, VDAC1, CLC-F, SLAH3, SLAH1, VDAC3, AT3G45710, ALMT9, AT2G45870, AT1G20816, VDAC2,
AT1G76405, CLC-E, CLC-C
